# phosphoglycerate kinase 1 deficiency

Organism: Xenopus laevis
Source: Alliance of Genome Resources disease annotations
Evidence codes: IEA electronic annotation

A glucose metabolism disease characterized by impaired ability to break down glucose resulting in the variable presentation of hemolytic anemia, myopathy, and neurologic anomalies that has material basis in hemizygous or homozygous mutation in the PGK1 gene on chromosome Xq21.1.

Associated genes (2):
- pgk1.L (phosphoglycerate kinase 1 L homeolog): implicated via orthology, IEA based on PGK1 (Hsa)
- pgk1.S (phosphoglycerate kinase 1 S homeolog): implicated via orthology, IEA based on PGK1 (Hsa)

Identifier: DOID:0111933
Synonyms: glycogenosis due to phosphoglycerate kinase 1 deficiency; glycogen storage disease due to phosphoglycerate kinase 1 deficiency; GSD due to phosphoglycerate kinase 1 deficiency; PGK1 deficiency; PGK deficiency; phosphoglycerate kinase 1 deficiency with levo-dopa-responsive parkinsonism
Parent terms: is a X-linked recessive disease; is a glucose metabolism disease
